Histidine metabolism
Caenorhabditis elegans, WormEnrichr library KEGG 2019

Set type: genes taking part in a curated pathway

Genes (11):
uroc-1, alh-12, alh-5, alh-2, alh-4, Y48E1C.2, alh-9, amdh-1, alh-11, haly-1, alh-1
